Organism: Drosophila melanogaster
Source: Gene Ontology annotations
Aspect: molecular function
Further genes annotated only to more specific terms: 636
Evidence codes: IDA direct assay; IEA electronic annotation; TAS traceable author statement

Genes annotated directly (2):
- Iswi (Imitation SWI): enables, TAS PMID:9230310
- PolG1 (DNA polymerase gamma subunit 1): enables, IDA PMID:28318978

Genes annotated directly: enables, IEA (336):
Abca3, ABCB7, Abcd3, Abl, ACC, Ack-like, Adss, Akt, AlaRS, AlaRS-m, Alk, alpha-PheRS, AMPKalpha, anne, aPKC, ArgRS, ArgRS-m, Asator, Ask1, AsnRS, AsnRS-m, AspRS, AspRS-m, Atet, Atg1,
ATP7, ATP8A, ATP8B, Atpalpha, aurA, babo, ball, bel, beta-PheRS, Blm, brm, bsd, bt, Btk, Bub1, BubR1, bur, bw, CaMKI, CaMKII, cana, CASK, Cdc2rk, cdi, Cdk12,
Cdk2, Cdk4, Cdk7, Cdk9, Cftr, CG10077, CG10132, CG10226, CG10333, CG10445, CG10505, CG10802, CG11069, CG11147, CG11403, CG11811, CG11898, CG12147, CG13280, CG1494, CG1582, CG1703, CG17646, CG17698, CG17712,
CG1801, CG1824, CG2577, CG31121, CG31213, CG3156, CG3164, CG31689, CG31729, CG31792, CG31793, CG32091, CG3225, CG32344, CG32533, CG3277, CG32944, CG33298, CG3597, CG3609, CG4049, CG42249, CG42366, CG42816, CG4301,
CG43672, CG45062, CG4629, CG4822, CG4945, CG5800, CG5853, CG6052, CG6230, CG6418, CG6800, CG7094, CG7236, CG7627, CG7806, CG7878, CG8097, CG8565, CG8611, CG8908, CG8915, CG9143, CG9222, CG9270, CG9281,
CG9330, CG9663, CG9664, CG9962, CG9981, Chd1, CkIalpha, CkIIalpha, cmet, cos, Csk, CysRS, CysRS-m, Dbp21E2, Dbp80, dco, Dcr-2, Ddx56, dlg1, Dlg5, Doa, dom, Dsor1, Dyrk2, E23,
Eato, Egfr, Eip63E, Eph, FER, for, fray, GckIII, Gcn2, gish, GlnRS, GluProRS, GluRS-m, GlyRS, Gprk1, Gprk2, hay, Hel25E, Hel89B, hep, Hipk, Hmt-1, hpo, hppy, IKKepsilon,
IleRS, IleRS-m, JIL-1, JYalpha, Khc-73, Kif19A, Kif3C, kis, Klp10A, Klp31E, Klp3A, Klp54D, Klp59D, Klp64D, Klp67A, Klp68D, KP78a, KP78b, ksr, kz, l(2)03659, l(2)37Cb, ldd, lds, LeuRS,
LeuRS-m, LIMK1, Lk6, Lkb1, lok, Lrrk, LysRS, mahe, MAPk-Ak2, Mccc1, Mdr49, Mdr50, Mdr65, Mekk1, metro, MetRS, MetRS-m, Mi-2, Mkk4, mnb, Mos, Mps1, MRP, Mrp4, Mrp5,
mRpL39, msn, Mtr4, ncd, neb, niki, nmo, nod, NT5E-2, Nuak, obe, osy, p38a, Pak, Pak3, par-1, Pask, pav, PCB, Pdk1, PEK, PheRS-m, PhKgamma, PIP4K, PIP5K59B,
pit, Pk34A, Pka-C3, Pkc53E, Pkc98E, Pkcdelta, PKD, Pkn, pll, PMCA, PolA1, PolD1, PolE1, Polr2D, Polr3I, PolZ1, ProRS-m, Prp16, Prp5, pths, Pvr, pyd, r, ras, rdog,
RecQ4, RecQ5, Ret, Rhau, rl, Rm62, Rok, Rrp6, Rs1, Rtel1, S6k, S6kII, sax, ScsbetaA, sdt, SERCA, SerRS, SerRS-m, sff, sgg, Sik2, Sik3, Slik, Slimp, Snrk,
snu, spn-A, SPoCk, sqa, Src42A, Src64B, SRPK, Srpk79D, sti, Strn-Mlck, sub, Sur, Takl2, Tao, ThrRS, Tie, tkv, Tlk, trc, TrpRS, TrpRS-m, Tssk, tst, TyrRS, TyrRS-m,
unc-104, ValRS, ValRS-m, vari, vas, veil, Wee1, wit, wts, XNP, Xpd

GO term: nucleotide binding
Binding to a nucleotide, any compound consisting of a nucleoside that is esterified with (ortho)phosphate or an oligophosphate at any hydroxyl group on the ribose or deoxyribose.
Identifier: GO:0000166
Parent terms: is a nucleoside phosphate binding; is a heterocyclic compound binding
Child terms with annotated genes: methyl-CpG binding (1); purine nucleotide binding (886); cyclic nucleotide binding (7); ribonucleotide binding (845); flavin adenine dinucleotide binding (68)
